# abnormal crypts of Lieberkuhn morphology

Organism: Mus musculus
Source: Mouse Genome Informatics, Mammalian Phenotype annotations of single-gene genotypes

any structural anomaly of the tubular intestinal glands found in the mucosal membranes

Genes whose perturbation gives this phenotype (40):
- Apc (APC, WNT signaling pathway regulator): Apc<tm1Hsa>/Apc<+> PMID:10783317
- B3gnt6 (UDP-GlcNAc:betaGal beta-1,3-N-acetylglucosaminyltransferase 6): B3gnt6<tm1Lx>/B3gnt6<tm1Lx> PMID:17517967
- Btnl2 (butyrophilin-like 2): Btnl2<em1Wche>/Btnl2<em1Wche> PMID:35017553
- Cftr (CF transmembrane conductance regulator): Cftr<tm1Cam>/Cftr<tm1Cam> PMID:7685652; Cftr<tm1Unc>/Cftr<tm1Unc> PMID:1380723; Cftr<tm3Bay>/Cftr<tm3Bay> PMID:7482032; 1 more
- Ctsd (cathepsin D): Ctsd<tm1Cptr>/Ctsd<tm1Cptr> PMID:7641679
- E2f4 (E2F transcription factor 4): E2f4<tm1Jrn>/E2f4<tm1Jrn> PMID:10983977
- Ehf (ets homologous factor): Ehf<em1Zfa>/Ehf<em1Zfa> PMID:30224759
- Epcam (epithelial cell adhesion molecule): Epcam<Gt(RST412)Byg>/Epcam<Gt(RST412)Byg> PMID:23209569
- Ephb2 (Eph receptor B2): Ephb2<tm1Jf>/Ephb2<tm1Jf> PMID:16777604; Ephb2<tm1Jf>/Ephb2<+> PMID:16777604
- Fam3d (FAM3 metabolism regulating signaling molecule D): Fam3d<em1Wko>/Fam3d<em1Wko> PMID:33219235
- Fem1a (fem 1 homolog a): Fem1a<tm1Seno>/Fem1a<tm1Seno> PMID:26439841
- Folr1 (folate receptor alpha): Folr1<tm1Fnn>/Folr1<+> PMID:15705887
- Foxl1 (forkhead box L1): Foxl1<tm1Hfk>/Foxl1<tm1Hfk> PMID:16469829
- Gata6os (GATA binding protein 6, opposite strand): Gata6os<em2Zfa>/Gata6os<em2Zfa> PMID:30224759; Gata6os<em4Zfa>/Gata6os<em4Zfa> PMID:30224759
- Il10 (interleukin 10): Il10<tm1Cgn>/Il10<tm1Cgn> PMID:8402911
- Il10rb (interleukin 10 receptor, beta): Il10rb<tm1Agt>/Il10rb<tm1Agt> PMID:9463407
- Il25 (interleukin 25): Il25<tm1Dart>/Il25<tm1Dart> PMID:16606667
- Il4ra (interleukin 4 receptor, alpha): Il4ra<tm1Fbb>/Il4ra<tm1Fbb> PMID:18220315
- Muc13 (mucin 13, epithelial transmembrane): Muc13<tm1.1Mamg>/Muc13<tm1.1Mamg> PMID:21636645
- Nkx2-3 (NK2 homeobox 3): Nkx2-3<tm1Hha>/Nkx2-3<tm1Hha> PMID:10207146
- Nr5a2 (nuclear receptor subfamily 5, group A, member 2): Nr5a2<tm1Auw>/Nr5a2<+> PMID:15327767; Nr5a2<tm1Auw>/Nr5a2<+> PMID:17670946
- Nuak2 (NUAK family, SNF1-like kinase, 2): Nuak2<tm1Esu>/Nuak2<tm1Esu> PMID:18307533; Nuak2<tm1Esu>/Nuak2<+> PMID:18307533
- Pglyrp1 (peptidoglycan recognition protein 1): Pglyrp1<tm1Rdz>/Pglyrp1<tm1Rdz> PMID:20709292
- Pglyrp2 (peptidoglycan recognition protein 2): Pglyrp2<tm1Rdz>/Pglyrp2<tm1Rdz> PMID:20709292
- Pglyrp3 (peptidoglycan recognition protein 3): Pglyrp3<tm1Rdz>/Pglyrp3<tm1Rdz> PMID:20709292
- Pglyrp4 (peptidoglycan recognition protein 4): Pglyrp4<tm1Rdz>/Pglyrp4<tm1Rdz> PMID:20709292
- Polg (polymerase (DNA directed), gamma): Polg<tm1Prol>/Polg<tm1Prol> PMID:16020738
- Pot1b (protection of telomeres 1B): Pot1b<tm1.1Schg>/Pot1b<tm1.1Schg> PMID:18936156
- Ppargc1a (peroxisome proliferative activated receptor, gamma, coactivator 1 alpha): Ppargc1a<tm1.1Amos>/Ppargc1a<tm1.1Amos> PMID:21467224
- Runx3 (runt related transcription factor 3): Runx3<tm1Yg>/Runx3<tm1Yg> PMID:15514019
- Sgo1 (shugoshin 1): Sgo1<Gt(neo-btk)1Dai>/Sgo1<+> PMID:22262168
- Slc19a1 (solute carrier family 19 (folate transporter), member 1): Slc19a1<tm1Rsc>/Slc19a1<+> PMID:15705887
- Slc6a4 (solute carrier family 6 (neurotransmitter transporter, serotonin), member 4): Slc6a4<tm2.1Rbl>/Slc6a4<tm2.1Rbl> PMID:27111230
- Spdef (SAM pointed domain containing ets transcription factor): Spdef<tm1.2Cle>/Spdef<tm1.2Cle> PMID:19549527
- Tcf7l2 (transcription factor 7 like 2, T cell specific, HMG box): Tcf7l2<tm1.1(EGFP/cre)Mrc>/Tcf7l2<tm1.1(EGFP/cre)Mrc> PMID:21383188; Tcf7l2<tm2.2Mrc>/Tcf7l2<tm2.2Mrc> PMID:21383188
- Tert (telomerase reverse transcriptase): Tert<tm2.1Rdp>/Tert<tm2.1Rdp> PMID:21113150
- Tff2 (trefoil factor 2 (spasmolytic protein 1)): Tff2<tm1Tcw>/Tff2<tm1Tcw> PMID:11805131
- Trp53inp1 (transformation related protein 53 inducible nuclear protein 1): Trp53inp1<tm1Acar>/Trp53inp1<tm1Acar> PMID:17242209
- Ttll3 (tubulin tyrosine ligase-like family, member 3): Ttll3<tm1a(EUCOMM)Wtsi>/Ttll3<tm1a(EUCOMM)Wtsi> PMID:25180231
- Was (Wiskott-Aldrich syndrome): Was<tm1Sbs>/Was<tm1Sbs> PMID:9697838

Further genes annotated to more specific terms (77):
Fpr2, Rnase4, Enpp7, B4galt1, Hdac2, Mex3a, Cyrib, Igf2bp1, Esr2, Gpx1, Ca9, Foxp3, Il2, Hprt1, Bcl2, Sav1, Nrip1, Pycard, Fgf9, Klf5, Ndst4, Mcm2, Akr1b8, Kras, Il17re,
Agr2, Lep, Lpo, Lypd8, Wipf1, Nfil3, Tvp23b, Pik3cd, Abcb1a, Slc26a3, Vdr, Ednrb, Cbfa2t2, Slc12a2, Tmem132a, Myc, Nup35, Ap1m2, Atg16l1, Muc2, Fen1, Gatm, Klf4, Gimap5, Gpa33,
Zranb1, Gfus, Gnai2, Bdnf, Usp22, Adamts18, Htr2a, Guca2a, Tcra, Misp, Cldn15, Rc3h1, Prkdc, Fgf10, Ptgs1, Tmpo, Stx2, Btbd8, Nlrp6, Ltbp4, Yipf6, Il22, Tlr2, Slc9a8, Tmem258,
Sec23b, Mirc32

Identifier: MP:0000490
Synonyms: abnormal intestinal gland morphology
Parent terms: is a abnormal intestinal mucosa morphology; is a abnormal exocrine gland morphology
Child terms with annotated genes: crypts of Lieberkuhn abscesses (10); abnormal small intestine crypts of Lieberkuhn morphology (34); abnormal large intestine crypts of Lieberkuhn morphology (54); dilated crypt of Lieberkuhn (1)
